# hsa-miR-1224-3p

Organism: Homo sapiens
Source: DIANA-TarBase v9

Targets supported by Chimeric fragments (1):
- TRAP1 (TNF receptor associated protein 1)

Targets supported by HITS-CLIP (6):
CDH12, KCNQ5, MICAL3, NRDC, PLOD3, SCN3B
